Organism: Drosophila melanogaster
Source: FlyBase gene groups

Members (4):
Uch, caly, Uch-L5, Uch-L5R

Gene group: Uch deubiquitinases (UCH-DUB)
Identifier: FBgg0000139
Parent terms: subgroup of Cysteine-type deubiquitinases (CYS-DUB)
